Gene list: Impairment of oral perception
Species: Homo sapiens
Database: Enrichr library Rare Diseases AutoRIF Gene Lists
Set type: genes associated with a disease
Resource: https://amp.pharm.mssm.edu/geneshot/

Genes (75):
ABR, ACE, ADA, AFP, AGA, APOE, ASL, ATF6, ATR, AVIL, BAX, C2, C3, CA1, CARS1, CASP3, CCNI, CDH23, CHAT, COMT, CTNS, CYP2D6, CYP3A4, EGFR, ELF2,
ERG, F2, FEV, FOS, GAL, GAN, GFAP, HBA1, HCRTR1, HSPA5, IL10, IL18, IL6, INA, KIT, KLHL40, LCT, LPA, LYRM4, MICA, MTM1, MUC5B, MUC7, MVD, MYO7A,
NLRP3, NMS, PCDH15, POLE, POMC, PRKN, REN, RHO, RPE, SCD, SH3PXD2B, SMS, SRF, SST, TAS2R38, TES, TLR2, TNF, TRPV1, TST, TTPA, UBC, USH1C, VEGFA, XBP1
